GO term: U2AF complex
Species: Rattus norvegicus
Database: Gene Ontology annotations
Description: A heterodimeric protein complex consisting of conserved large and small U2AF subunits that contributes to spliceosomal RNA splicing by binding to consensus sequences at the 3' splice site. U2AF is required to stabilize the association of the U2 snRNP with the branch point.
Identifier: GO:0089701
Synonyms: U2 accessory factor; U2AF
Parent terms: is a nuclear protein-containing complex
Aspect: cellular component
Evidence codes: IBA biological aspect of ancestor; IEA electronic annotation; ISO sequence orthology

Genes annotated directly (6):
- Pdcd7 (programmed cell death 7): part of, ISO
- Sf1 (splicing factor 1): part of, IEA; ISO
- U2af1 (U2 small nuclear RNA auxiliary factor 1): part of, IEA; IBA; ISO
- U2af1l4 (U2 small nuclear RNA auxiliary factor 1-like 4): part of, IEA; IBA
- U2af2 (U2 small nuclear RNA auxiliary factor 2): part of, IEA; ISO
- Zrsr2 (zinc finger (CCCH type), RNA binding motif and serine/arginine rich 2): part of, IEA; IBA
